GO term: sex differentiation
Species: Danio rerio
Database: Gene Ontology annotations
Description: The establishment of the sex of an organism by physical differentiation.
Identifier: GO:0007548
Parent terms: is a developmental process involved in reproduction
Child terms with annotated genes: development of primary sexual characteristics (15); female sex differentiation (11); male sex differentiation (4)
Aspect: biological process
Evidence codes: IBA biological aspect of ancestor; IMP mutant phenotype

Genes annotated directly (4):
- gnrh3 (gonadotropin-releasing hormone 3): involved in, IMP PMID:31758175
- dmrta2 (DMRT like family A2): involved in, IBA
- dmrt1 (doublesex and mab-3 related transcription factor 1): involved in, IBA
- foxp3a (forkhead box P3a): acts upstream of or within, IMP PMID:33309050

Further genes annotated to more specific terms (16):
lhb, ythdf2, cyp19a1a, tcf21, u2af2a, cyp19a1b, ambra1a, ddx4, ambra1b, lhfpl2a, rbpms2a, pla2g4aa, brca2, igf3, cyp11c1, fshb
